Organism: Dictyostelium discoideum
Source: Gene Ontology annotations
Aspect: molecular function
Evidence codes: IBA biological aspect of ancestor; IEA electronic annotation; ISS sequence or structural similarity

Genes annotated directly (1):
- parG: enables, IEA; ISS; IBA

GO term: poly(ADP-ribose) glycohydrolase activity
Catalysis of the hydrolysis of poly(ADP-ribose) at glycosidic (1''-2') linkage of ribose-ribose bond to produce free ADP-ribose.
Identifier: GO:0004649
Parent terms: is a hydrolase activity, hydrolyzing O-glycosyl compounds
